CellMarker Augmented 2021
Organism: Homo sapiens
Source: Enrichr
Each entry lists marker genes of a cell type.

## Adventitial cell:Undefined
Genes: NT5E, CSPG4, ENG, THY1, CD34, CD44

## Airway Secretory cell:Lung
Genes: MUC5B, SCGB1A1, PIGR, MUC5AC, AQP3

## Angiogenic T cell:Blood
Genes: CXCR4, PECAM1, CD3G, CD3E, CD3D

## Astrocyte:Undefined
Genes: ALDH1L1, SLC1A2, SLC1A3, GLUL, S100B, GFAP

## Atypical Memory B cell:Venous Blood
Genes: CR2, MME, CD19, CD27, MS4A1

## B cell:Liver
Genes: CD86, CD79A, PTPRC, CD19, CD80, MS4A1

## B cell:Lymphoid Tissue
Genes: CD86, CD74, CD79A, CD40, CD19, CD80, PAX5, MS4A1

## B cell:Tonsil
Genes: CD40, CR2, ST6GAL1, FCER2, MS4A1

## Basal Epithelial cell:Breast
Genes: ACTA2, KRT5, KRT14, VIM, MYLK, TP63

## Basal cell:Prostate
Genes: KRT5, KRT14, S100A6, TEAD1, TP63

## Basophil:Blood
Genes: CD63, IL3RA, SMAD1, CD19, ENPP3, CCR3, CD22

## Basophil:Peripheral Blood
Genes: CD63, KIT, IL3RA, ENPP3, CD69, ITGAM, FUT4

## CD14+CD16+ monocyte:Peripheral Blood
Genes: FCGR3A, FCGR3B, CD14, CD68, S100A12

## CD4+ T Helper cell:Peripheral Blood
Genes: PTPRC, CD4, CD3G, CD3E, CD3D

## CD4+ T cell:Blood
Genes: CD4, CD3G, CCR6, CD3E, CD3D

## CD4+ T cell:Peripheral Blood
Genes: CD4, IL2RA, SLC2A1, LTB, CTLA4, FOXP3

## CD4+CD25+ Regulatory T cell:Peripheral Blood
Genes: PTPRC, CD4, IL2RA, CD3G, CD3E, CD3D

## CD4-CD28+ T cell:Peripheral Blood
Genes: ITGB2, PTPRC, IL2RA, FAS, B3GAT1, TNFRSF8, BCL2, PRF1

## CD4-CD28- T cell:Peripheral Blood
Genes: ITGB2, PTPRC, IL2RA, FAS, B3GAT1, TNFRSF8, BCL2, PRF1

## CD8+ T cell:Blood
Genes: NCAM1, CD8A, TNFRSF8, CD3G, CD3E, CD3D

## CD8+ T cell:Kidney
Genes: GZMK, TRA, CD8A, CCL5, TRBC2, CD3E, CD3D, IL7R

## CD8+ T cell:Peripheral Blood
Genes: GZMK, CD4, CD8B, CD8A, NKG7, CD3D

## Cancer Stem cell:Blood
Genes: EPCAM, CDH2, MYC, TEK, NES, PROM1, CD44, DCLK1

## Cancer Stem cell:Pancreas
Genes: FLOT2, MET, NANOG, THY1, CD24, LGR5, CD44, DCLK1

## Cancer Stem cell:Stomach
Genes: EPCAM, NES, ITGA6, CD24, PROM1, CD44

## Cancer Stem cell:Thyroid
Genes: ALDH1A1, NES, CD24, PROM1, CD44

## Cancer Stem cell:Tongue
Genes: NANOG, BMI1, POU5F1, ABCG2, CD44

## Cancer Stem-Like cell:Undefined
Genes: EPCAM, ALCAM, ANPEP, PROM1, CD44, FUT4

## Cancer cell:Ovary
Genes: MUC1, WT1, FASN, PAX8, MUC16

## Cancer cell:Peripheral Blood
Genes: NGFR, SMCP, EPCAM, MCAM, SALL4, ABCB5, POU5F1

## Central Memory T cell:Peripheral Blood
Genes: PTPRC, CD4, CD8A, SELL, CD27

## Central Memory T cell:Undefined
Genes: PTPRC, SELL, TBX21, CD28, CD27, CCR7, IL7R

## Colorectal Stem cell:Colorectum
Genes: ITGB1, ALDH1A1, MSI1, LGR5, DCLK1

## Common Myeloid progenitor:Undefined
Genes: PTPRC, CD7, FLT3, MME, CD38, THY1, CD34

## Dedifferentiation adipocyte:Adipose Tissue
Genes: ITGB1, PTPRC, VCAM1, CD34, CD44

## Definitive Endoderm cell:Undefined
Genes: EOMES, LEFTY1, CXCR4, GATA6, CER1

## Dendritic cell:Liver
Genes: CD83, IL3RA, CD80, ITGAX, CD14, CD68

## Dendritic cell:Lung
Genes: CLEC4C, THBD, CD83, CD209, ITGAX, CCR6, CD1C, CD1A

## Dendritic cell:Peripheral Blood
Genes: NRP1, CD86, CLEC4C, CD83, IL3RA, CD80, ITGAX

## Dental Pulp Stem cell:Premolar
Genes: NT5E, PTPRC, ANPEP, CD9, CD14, ENG, ITGAM, CD34

